Organism: Homo sapiens
Source: Harmonizome dataset TargetScan Predicted Conserved microRNA Targets
Set type: microRNA
Association: target gene-microRNA associations predicted using conserved miRNA seed sequences
Measurement: association by computational motif search

Genes (234):
CCDC91, ADGRB3, DMRT3, CLK4, HOXB9, CCDC141, CYLD, EWSR1, TAB1, ZSWIM6, SLC13A3, FLT3, MAP2K4, HOXB3, HMGN1, GNA12, PHF21A, CIB4, MFAP5, SLC25A33, KCTD14, RB1CC1, CBX4, PRKAR1A, ZNRD2,
OSBPL6, ARL2BP, RBM41, KCNV2, NR3C1, MBLAC2, ZFYVE1, USP8, SHB, HMGB3, CALM1, TNFRSF19, OCIAD1, GTF3C2, PTDSS1, CBX8, EMC8, ECM2, MIPOL1, IL13RA1, PELI2, BEND4, NPL, SLC33A1, KCNIP2,
HNRNPC, HSP90AA1, DNAJC21, ANTXR1, HIPK1, SLMAP, WDR4, TBC1D8B, PIRT, GPAT4, SLC17A7, SLC1A2, JPH4, GIPC3, SEMA3E, BTRC, GLRA4, TBR1, EGLN3, SGCB, SS18, ZNF322, SORCS1, IMPACT, PRMT2,
ST6GAL2, BRINP3, PCYT1B, NRIP3, ARID4A, MFRP, FMO2, DIRAS1, CREBRF, CS, GRIK3, INSM2, CCND1, BCL6B, KCNH1, KLF15, CELF2, NMT2, UST, ENY2, PTPRN, H3-3B, BRPF3, TEAD1, ZC3H7B,
SH3GLB1, ZFP36L1, SMU1, TENM4, RAB9A, TJAP1, DIRAS2, ZCCHC2, SMAD2, FICD, SULF1, ZNF654, KMT2A, PRRC2C, RORA, FBXL7, LRRC2, CR1, ATP1B3, SMC1A, CELF1, PPP2R1A, UGDH, DDX21, BPTF,
SP3, SPATA6, RBM14, PAK4, TULP4, PAFAH1B1, TERF2IP, NDFIP1, NANOS1, COL5A2, LRP11, SLAIN2, AFF1, CCNL2, MEF2D, ZKSCAN5, KCNQ3, C1QTNF6, AKAP12, NAP1L4, ADARB1, UBE2QL1, GRM5, MSRB3, SYT12,
PNMA8A, CDH8, TBL1X, ST8SIA1, CCNK, SOX5, DDIT4, GRSF1, APPBP2, PTGER3, CHGA, UNC13C, PIK3AP1, LSMEM2, SMAD4, METTL4, SSTR2, ZNF275, EIF5A2, IFT140, MYO6, RANBP17, WTAP, LSM8, KCNJ14,
NMNAT2, PTGS1, TET3, VAT1L, PIK3CD, LRRC19, CACNA1C, UNC5C, MARCHF5, CYBRD1, TXLNG, KLF12, BCL11A, GATAD1, ARNT2, ZNF48, TOMM40L, ZNF518B, NFE2L1, KBTBD11, COL19A1, USP47, AK4, SLC9A8, TFDP2,
BCL2L2, RUNX1T1, CCDC50, SNX1, INO80D, ZNHIT6, SLC31A1, TRMT9B, LPP, ZKSCAN2, HIPK2, AGPS, STRN, DCAF10, RD3, ZXDC, SIK2, HIF3A, CREB1, ACVR1C, SHANK2, ZC3H12B, IL21R, KPNA1, DUSP4,
NPTX1, PRELP, ARHGEF37, AQP2, ZNF704, MLEC, KSR2, SMCR8, SAR1B

Gene set: hsa-miR-519b-5p
Link: http://www.targetscan.org/cgi-bin/targetscan/vert_70/targetscan.cgi?mirg=hsa-miR-519b-5p
